# Prot kinase core

Organism: Homo sapiens
Source: Enrichr library Pfam InterPro Domains
Set type: genes whose proteins contain a domain or belong to a family
Resource: ftp://ftp.ebi.ac.uk/pub/databases/interpro/

Genes (361):
AAK1, ACVR1, ACVR1B, ACVR1C, ACVR2A, ACVR2B, ACVRL1, AKT1, AKT2, AKT3, AMHR2, ANKK1, ARAF, AURKA, AURKB, AURKC, BMP2K, BMPR1A, BMPR1B, BMPR2, BRAF, BRSK1, BRSK2, BUB1, CAMK1,
CAMK1D, CAMK1G, CAMK2A, CAMK2B, CAMK2D, CAMK2G, CAMK4, CAMKK1, CAMKK2, CAMKV, CASK, CDC42BPA, CDC42BPB, CDC42BPG, CDC7, CDK1, CDK10, CDK11A, CDK11B, CDK12, CDK13, CDK14, CDK15, CDK16, CDK17,
CDK18, CDK19, CDK2, CDK20, CDK3, CDK4, CDK5, CDK6, CDK7, CDK8, CDK9, CDKL1, CDKL2, CDKL3, CDKL4, CDKL5, CHEK1, CHEK2, CHUK, CILK1, CIT, CLK1, CLK2, CLK3, CLK4,
CSNK1A1, CSNK1A1L, CSNK1D, CSNK1E, CSNK1G1, CSNK1G2, CSNK1G3, CSNK2A1, CSNK2A2, DAPK2, DAPK3, DCLK1, DCLK2, DCLK3, DMPK, DSTYK, DYRK1A, DYRK1B, DYRK2, DYRK3, DYRK4, EIF2AK1, EIF2AK2, EIF2AK4, ERN2,
GAK, GRK1, GRK2, GRK3, GRK4, GRK5, GRK6, GRK7, GSK3A, GSK3B, GUCY2C, GUCY2D, GUCY2F, HIPK1, HIPK2, HIPK3, HIPK4, HUNK, IKBKB, IKBKE, IPR000719, IRAK1, IRAK2, IRAK3, IRAK4,
KALRN, KSR2, LATS1, LATS2, LIMK1, LIMK2, LRRK1, LRRK2, MAK, MAP2K1, MAP2K2, MAP2K3, MAP2K4, MAP2K5, MAP2K6, MAP2K7, MAP3K1, MAP3K10, MAP3K11, MAP3K12, MAP3K13, MAP3K14, MAP3K15, MAP3K19, MAP3K2,
MAP3K21, MAP3K3, MAP3K4, MAP3K5, MAP3K6, MAP3K7, MAP3K8, MAP3K9, MAP4K1, MAP4K2, MAP4K3, MAP4K4, MAP4K5, MAPK1, MAPK10, MAPK12, MAPK13, MAPK14, MAPK15, MAPK3, MAPK6, MAPK7, MAPK8, MAPK9, MAPKAPK2,
MAPKAPK3, MAPKAPK5, MARK1, MARK2, MARK3, MARK4, MAST1, MAST2, MAST3, MAST4, MASTL, MELK, MINK1, MKNK1, MKNK2, MLKL, MOK, MOS, MYLK, MYLK2, MYLK3, MYLK4, MYO3A, MYO3B, NEK1,
NEK10, NEK11, NEK2, NEK3, NEK5, NEK6, NEK7, NEK8, NEK9, NIM1K, NPR2, NRBP1, NRK, NUAK1, NUAK2, OBSCN, OXSR1, PAK1, PAK2, PAK3, PAK4, PAK5, PAK6, PASK, PBK,
PDIK1L, PDPK1, PEAK1, PHKG1, PHKG2, PIK3R4, PIM1, PIM2, PIM3, PINK1, PKMYT1, PKN1, PKN2, PKN3, PLK1, PLK2, PLK3, PLK4, PNCK, POMK, PRKAA1, PRKAA2, PRKACA, PRKACB, PRKACG,
PRKCA, PRKCB, PRKCD, PRKCE, PRKCG, PRKCH, PRKCI, PRKCQ, PRKCZ, PRKD1, PRKD2, PRKD3, PRKG1, PRKG2, PRKX, PRKY, PRP4K, PSKH1, PSKH2, RAF1, RIPK1, RIPK2, RIPK3, RNASEL, ROCK1,
ROCK2, RP6-213H19.1, RPS6KA1, RPS6KA2, RPS6KA3, RPS6KA4, RPS6KA5, RPS6KA6, RPS6KB1, RPS6KB2, RPS6KC1, RPS6KL1, RSKR, SBK1, SCYL2, SCYL3, SGK1, SGK2, SGK3, SIK1, SIK2, SIK3, SLK, SNRK, SRPK1,
SRPK2, STK10, STK11, STK16, STK17A, STK17B, STK24, STK25, STK3, STK31, STK32A, STK32B, STK32C, STK33, STK35, STK36, STK38, STK38L, STK39, STK4, STK40, STKLD1, STRADA, STRADB, TAOK1,
TAOK2, TAOK3, TBCK, TBK1, TESK1, TESK2, TGFBR1, TGFBR2, TLK1, TLK2, TNIK, TRIB1, TRIB2, TRIB3, TRIO, TSSK1B, TSSK2, TSSK3, TSSK4, TSSK6, TTBK1, TTBK2, TTK, TTN, UHMK1,
ULK1, ULK2, ULK3, ULK4, VRK1, VRK2, WEE1, WNK1, WNK2, WNK3, WNK4
